oxidative phosphorylation
Homo sapiens, Harmonizome dataset GO Biological Process Annotations 2023

The phosphorylation of ADP to ATP that accompanies the oxidation of a metabolite through the operation of the respiratory chain. Oxidation of compounds establishes a proton gradient across the membrane, providing the energy for ATP synthesis. (Gene Ontology, GO_0006119)

Link: http://amigo.geneontology.org/amigo/term/GO_0006119
Set type: biological process
Association: gene-biological process associations from curated gene annotations
Measurement: association by literature curation

Genes (64):
- ATP5F1A (ATP synthase F1 subunit alpha)
- ATP5F1B (ATP synthase F1 subunit beta)
- ATP5F1C (ATP synthase F1 subunit gamma)
- ATP5F1D (ATP synthase F1 subunit delta)
- ATP5F1E (ATP synthase F1 subunit epsilon)
- ATP5F1EP2 (ATP synthase F1 subunit epsilon pseudogene 2)
- ATP5ME (ATP synthase membrane subunit e)
- ATP5MF (ATP synthase membrane subunit f)
- ATP5MG (ATP synthase membrane subunit g)
- ATP5PB (ATP synthase peripheral stalk-membrane subunit b)
- ATP5PD (ATP synthase peripheral stalk subunit d)
- ATP5PF (ATP synthase peripheral stalk subunit F6)
- ATP5PO (ATP synthase peripheral stalk subunit OSCP)
- C2orf69 (chromosome 2 open reading frame 69)
- CHCHD10 (coiled-coil-helix-coiled-coil-helix domain containing 10)
- MTCO2P12 (MT-CO2 pseudogene 12)
- NDUFA1 (NADH:ubiquinone oxidoreductase subunit A1)
- NDUFA10 (NADH:ubiquinone oxidoreductase subunit A10)
- NDUFA11 (NADH:ubiquinone oxidoreductase subunit A11)
- NDUFA12 (NADH:ubiquinone oxidoreductase subunit A12)
- NDUFA13 (NADH:ubiquinone oxidoreductase subunit A13)
- NDUFA2 (NADH:ubiquinone oxidoreductase subunit A2)
- NDUFA3 (NADH:ubiquinone oxidoreductase subunit A3)
- NDUFA5 (NADH:ubiquinone oxidoreductase subunit A5)
- NDUFA6 (NADH:ubiquinone oxidoreductase subunit A6)
- NDUFA7 (NADH:ubiquinone oxidoreductase subunit A7)
- NDUFA8 (NADH:ubiquinone oxidoreductase subunit A8)
- NDUFA9 (NADH:ubiquinone oxidoreductase subunit A9)
- NDUFAB1 (NADH:ubiquinone oxidoreductase subunit AB1)
- NDUFB1 (NADH:ubiquinone oxidoreductase subunit B1)
- NDUFB10 (NADH:ubiquinone oxidoreductase subunit B10)
- NDUFB11 (NADH:ubiquinone oxidoreductase subunit B11)
- NDUFB2 (NADH:ubiquinone oxidoreductase subunit B2)
- NDUFB3 (NADH:ubiquinone oxidoreductase subunit B3)
- NDUFB4 (NADH:ubiquinone oxidoreductase subunit B4)
- NDUFB5 (NADH:ubiquinone oxidoreductase subunit B5)
- NDUFB6 (NADH:ubiquinone oxidoreductase subunit B6)
- NDUFB7 (NADH:ubiquinone oxidoreductase subunit B7)
- NDUFB8 (NADH:ubiquinone oxidoreductase subunit B8)
- NDUFB9 (NADH:ubiquinone oxidoreductase subunit B9)
- NDUFC1 (NADH:ubiquinone oxidoreductase subunit C1)
- NDUFC2 (NADH:ubiquinone oxidoreductase subunit C2)
- NDUFS1 (NADH:ubiquinone oxidoreductase core subunit S1)
- NDUFS2 (NADH:ubiquinone oxidoreductase core subunit S2)
- NDUFS3 (NADH:ubiquinone oxidoreductase core subunit S3)
- NDUFS4 (NADH:ubiquinone oxidoreductase subunit S4)
- NDUFS5 (NADH:ubiquinone oxidoreductase subunit S5)
- NDUFS6 (NADH:ubiquinone oxidoreductase subunit S6)
- NDUFS7 (NADH:ubiquinone oxidoreductase core subunit S7)
- NDUFS8 (NADH:ubiquinone oxidoreductase core subunit S8)
- NDUFV1 (NADH:ubiquinone oxidoreductase core subunit V1)
- NDUFV2 (NADH:ubiquinone oxidoreductase core subunit V2)
- NDUFV3 (NADH:ubiquinone oxidoreductase subunit V3)
- NIPSNAP2 (nipsnap homolog 2)
- SDHA (succinate dehydrogenase complex flavoprotein subunit A)
- SDHB (succinate dehydrogenase complex iron sulfur subunit B)
- SDHC (succinate dehydrogenase complex subunit C)
- SDHD (succinate dehydrogenase complex subunit D)
- SLC25A51 (solute carrier family 25 member 51)
- TEFM (transcription elongation factor, mitochondrial)
- UQCRB (ubiquinol-cytochrome c reductase binding protein)
- UQCRC1 (ubiquinol-cytochrome c reductase core protein 1)
- UQCRC2 (ubiquinol-cytochrome c reductase core protein 2)
- UQCRH (ubiquinol-cytochrome c reductase hinge protein)
